Curated Gene Ontology annotations of one organism
Evidence codes: ISS sequence or structural similarity

cytoplasm (cellular component, GO:0005737)
- F8SLH0 (Histidine kinase/HSP90-like ATPase domain-containing protein): located in, ISS (part of liver)

nucleus (cellular component, GO:0005634)
- F8SLH0: located in, ISS (part of liver)

response to estrogen (biological process, GO:0043627)
- F8SLH0: involved in, ISS (occurs in liver)

Organism: Lates calcarifer
